Organism: Homo sapiens
Source: DrugCentral

Targets (5):
- CHRM3 (cholinergic receptor muscarinic 3): antagonist; mechanism of action; pKi 9.64; gpcr
- CHRM1 (cholinergic receptor muscarinic 1): antagonist; mechanism of action; pKi 9.69; gpcr
- CHRM5 (cholinergic receptor muscarinic 5): antagonist; mechanism of action; pKi 8.91; gpcr
- CHRM2 (cholinergic receptor muscarinic 2): antagonist; mechanism of action; pKi 9.25; gpcr
- CHRM4 (cholinergic receptor muscarinic 4): antagonist; mechanism of action; pKi 9.06; gpcr

Compound: glycopyrronium bromide
